Set: cell-cell adhesion mediated by cadherin (GO:0044331)
Species: Danio rerio
Database: FishEnrichr library GO Biological Process GeneRIF Predicted zscore
Set type: genes predicted for the term from their co-expression with genes already linked to it

Genes (104):
vgll4b zbtb16a macf1a fras1 ajuba fn1a col4a6 col2a1b itgb1a gsk3ba creb3l2 notch3 greb1 ldb3a tpm4a amotl2a sptan1 cdh2 actn2b fgf3 mmp15b prpf8 plxnb2a.1 cemip2 col4a5
nppa lama1 ewsr1a gli2b smyhc1 inppl1a kdm6ba gli1 fgfr1a frem1b sec31a unc45b foxc1a qkia sulf1 meis1b dag1 rock2a igf2bp1 hspb7 ppp2r3a cav1 fbn3 akt2 meis3
fermt2 pard6gb rab11a yap1 efemp2a epha4a col12a1b alcama sox9a hspg2 hoxd4a wnt5b smyd1b mef2ca atp2a1 wwtr1 tfap2a dusp6 ephb4b myo18aa jag2b lamb1a lrp5 col18a1a gata5
myh10 tbx20 erbb2 cad hapln1a hmcn2 gli2a myo1cb smad1 notch1b dld jam3b plod1a quob adgra2 fgfr2 mdka fzd2 boc isl2a ephb4a dtnba frem3 fzd7a col1a1b
cdon col12a1a myo18ab slit3
